Organism: Homo sapiens
Source: Enrichr library Rummagene signatures
Set type: gene sets mined from supplementary tables of open-access papers
Resource: https://rummagene.com/

Labelled down (50):
ACADM AIF1L ALG8 AP3B1 BZW2 CHMP2B COQ8B CUL2 FAM8A1 FKBP1A FKBP1C GNG5 GNG5B HAPLN3 HOOK1 HSBP1 HSH2D IL17RA ITPKC LCP1 MFGE8 MPHOSPH10 MTSS1 NDUFAF1 NDUFB9
NLRC4 NUMBL NUP153 NUP214 NUP62 PPIL3 PRKACA RAB2A RAB8A REEP5 RHOA RIPK1 RPS20 RTN4 SAR1A SLC44A2 SMC4 SRP54 TATDN1 TMEM121B TOR1A TRIM59 TUBGCP3 TYSND1 USP13

Gene list: PMC7584866-12041 2020 1233 MOESM2 ESM.xlsx-81 Blood Down eQTL Fst 05-Unnamed 3
Study: PMC7584866
